autosomal dominant nocturnal frontal lobe epilepsy 1
Caenorhabditis elegans, Alliance of Genome Resources disease annotations

An autosomal dominant nocturnal frontal lobe epilepsy that has material basis in heterozygous mutation in the CHRNA4 gene on chromosome 20q13.

Identifier: DOID:0060682
Synonyms: ENFL1; epilepsy, nocturnal frontal lobe, 1; epilepsy, nocturnal frontal lobe, type 1
Parent terms: is a autosomal dominant nocturnal frontal lobe epilepsy
Evidence codes: IEA electronic annotation

Associated genes (4):
- unc-38 (Acetylcholine receptor subunit alpha-type unc-38): implicated via orthology, IEA based on CHRNA4 (Hsa); IEA based on Chrna4 (Mmu)
- unc-63 (Acetylcholine receptor subunit alpha-type unc-63): implicated via orthology, IEA based on CHRNA4 (Hsa); IEA based on Chrna4 (Mmu)
- unc-29 (Acetylcholine receptor subunit beta-type unc-29): implicated via orthology, IEA based on Chrna4 (Mmu)
- acr-8 (AcetylCholine Receptor): implicated via orthology, IEA based on CHRNA4 (Hsa); IEA based on Chrna4 (Mmu)
